GO term: negative regulation of cold-induced thermogenesis
Species: Rattus norvegicus
Database: Gene Ontology annotations
Description: Any process that stops, prevents, or reduces the rate of cold-induced thermogenesis.
Identifier: GO:0120163
Parent terms: is a negative regulation of multicellular organismal process; is a regulation of cold-induced thermogenesis
Regulates: negatively regulates cold-induced thermogenesis
Aspect: biological process
Evidence codes: IEA electronic annotation; ISO sequence orthology; ISS sequence or structural similarity

Genes annotated directly (43):
- Abhd6 (abhydrolase domain containing 6, acylglycerol lipase): involved in, ISO; ISS PMID:26997277
- Acot11 (acyl-CoA thioesterase 11): involved in, IEA; ISO; ISS PMID:27110486
- Acot13 (acyl-CoA thioesterase 13): involved in, IEA; ISO; ISS PMID:24072708
- Actn3 (actinin alpha 3): involved in, IEA; ISO; ISS PMID:25590636
- Acvr2b (activin A receptor type 2B): involved in, ISO; ISS PMID:22586266
- Adam17 (ADAM metallopeptidase domain 17): involved in, ISO; ISS PMID:18687778
- Adamts5 (ADAM metallopeptidase with thrombospondin type 1 motif, 5): involved in, IEA; ISO; ISS PMID:28702327
- Aldh1a1 (aldehyde dehydrogenase 1 family, member A1): involved in, ISO; ISS PMID:22561685
- Arrdc3 (arrestin domain containing 3): involved in, ISO; ISS PMID:21982743
- Atf4 (activating transcription factor 4): involved in, IEA; ISO; ISS PMID:22980225
- Bmal1 (basic helix-loop-helix ARNT like 1): involved in, ISO; ISS PMID:25749863
- Ddit3 (DNA-damage inducible transcript 3): involved in, ISO; ISS PMID:26370079
- Flcn (folliculin): involved in, IEA; ISO; ISS PMID:27151976
- Foxc2 (forkhead box C2): involved in, ISO; ISS PMID:11551504
- Hoxc10 (homeo box C10): involved in, IEA; ISO; ISS PMID:28186086
- Id1 (inhibitor of DNA binding 1): involved in, ISO; ISS PMID:28270523
- Il15 (interleukin 15): involved in, ISO; ISS PMID:27684068
- Il18r1 (interleukin 18 receptor 1): involved in, IEA; ISO
- Ip6k1 (inositol hexakisphosphate kinase 1): involved in, IEA; ISO; ISS PMID:27701146
- Lama4 (laminin subunit alpha 4): involved in, IEA; ISO; ISS PMID:28973559
- Lgr4 (leucine-rich repeat-containing G protein-coupled receptor 4): involved in, IEA; ISO; ISS PMID:24212090
- Lnpep (leucyl and cystinyl aminopeptidase): involved in, ISO; ISS PMID:25534853
- Notch1 (notch receptor 1): involved in, IEA; ISO; ISS PMID:25038826
- Nova1 (NOVA alternative splicing regulator 1): involved in, ISO; ISS PMID:27635635
- Nova2 (NOVA alternative splicing regulator 2): involved in, ISO; ISS PMID:27635635
- Npr3 (natriuretic peptide receptor 3): involved in, ISO; ISS PMID:22307324
- Nr1d1 (nuclear receptor subfamily 1, group D, member 1): involved in, ISO; ISS PMID:24162845
- Nr1h2 (nuclear receptor subfamily 1, group H, member 2): involved in, ISO; ISS PMID:21173252
- Nr1h3 (nuclear receptor subfamily 1, group H, member 3): involved in, ISO; ISS PMID:21173252
- Nrdc (nardilysin convertase): involved in, ISO; ISS PMID:24492630
- Pctp (phosphatidylcholine transfer protein): involved in, ISO; ISS PMID:19502644
- Pgam5 (PGAM family member 5, mitochondrial serine/threonine protein phosphatase): involved in, ISO; ISS PMID:27077115
- Plcl1 (phospholipase C-like 1): involved in, ISO; ISS PMID:26706316
- Plcl2 (phospholipase C-like 2): involved in, IEA; ISO; ISS PMID:26706316
- Qki (QKI, KH domain containing RNA binding): involved in, ISS; ISO
- Rb1 (RB transcriptional corepressor 1): involved in, IEA; ISO; ISS PMID:19417128
- Rheb (Ras homolog, mTORC1 binding): involved in, ISO; ISS PMID:28242620
- Stk11 (serine/threonine kinase 11): involved in, ISO; ISS PMID:27461402
- Tfe3 (transcription factor binding to IGHM enhancer 3): involved in, ISO; ISS PMID:23885019
- Tle3 (TLE family member 3, transcriptional corepressor): involved in, ISO; ISS PMID:23473036
- Tlr4 (toll-like receptor 4): involved in, ISO; ISS PMID:26370079
- Wnt10b (Wnt family member 10B): involved in, IEA; ISO; ISS PMID:15190075
- Zfp423 (zinc finger protein 423): involved in, ISO; ISS PMID:27238639

Genes annotated directly: involved in, ISO (5):
- Adipoq (adiponectin, C1Q and collagen domain containing)
- Cidea (cell death-inducing DFFA-like effector a)
- Dock7 (dedicator of cytokinesis 7)
- Map2k6 (mitogen-activated protein kinase kinase 6)
- Rbpj (recombination signal binding protein for immunoglobulin kappa J region)
